arachidonate secretion
Rattus norvegicus, Gene Ontology annotations

The controlled release of arachidonic acid from a cell or a tissue.

Identifier: GO:0050482
Synonyms: arachidonic acid secretion
Parent terms: is a icosanoid secretion; is a arachidonate transport
Aspect: biological process
Evidence codes: IDA direct assay; IEA electronic annotation; ISO sequence orthology

Genes annotated directly (8):
- Anxa1 (annexin A1): acts upstream of or within, ISO
- Drd2 (dopamine receptor D2): involved in, IEA; ISO
- Kiss1r (KISS1 receptor): involved in, IDA PMID:11457843
- Lhcgr (luteinizing hormone/choriogonadotropin receptor): involved in, IDA PMID:9291830
- Nmb (neuromedin B): involved in, IDA PMID:8532598
- Pla2g4a (phospholipase A2 group 4A): acts upstream of or within, ISO | involved in, ISO
- Pla2g4f (phospholipase A2, group IVF): acts upstream of or within, ISO
- Pla2g5 (phospholipase A2, group V): involved in, IDA PMID:11106649; IEA; ISO

Genes annotated directly: involved in, IEA (11):
Oc90, Pla2g10, Pla2g12a, Pla2g12b, Pla2g2a, Pla2g2c, Pla2g2d, Pla2g2e, Pla2g2f, Pla2g3, Proca1

Genes annotated directly: involved in, ISO (6):
Ace, Bdkrb2, Drd3, Drd4, Nmur2, Pnpla8

Shown not to apply (1):
- Pla2g1b (phospholipase A2 group IB): involved in, ISO
